Gene set: NCI-H2122
Species: Homo sapiens
Database: Enrichr library DepMap CRISPR GeneDependency CellLines 2023
Set type: genes whose CRISPR knockout reduces the fitness of a cancer cell line
Resource: https://depmap.org/

Genes (375):
EGLN3, XPR1, CMC1, BARD1, NASP, PTMS, COG4, BLTP2, TCERG1, CIAO2A, PPM1D, MEAF6, CENPF, TRMT10C, MARCHF9, SLC35B2, MED7, RPS27L, RBM10, UBA6, TSC22D2, MED25, WWTR1, BRD1, TAF1D,
ELF3, WDR48, TACC3, C18ORF21, OR8A1, RRAGA, RAB6A, RXRA, DUSP4, UQCRQ, CAND1, C17orf58, ZNF638, ZNF687, SETD2, WAC, CPAMD8, HSF1, IMPDH2, CLK2, RDH10, MUS81, COASY, TADA1, SLC25A5,
CIRSR, MTR, PNPLA7, KIFBP, KRAS, FKBP1A, CKS2, ANXA8L1, OR10T2, MAFK, PIGY, LRP5, SIGLEC11, HUS1, HCFC1R1, TFAP4, ATP23, RRP36, HNRNPA2B1, EXT1, CTNNB1, SH3BP5L, OR4K1, ZNF143, RANBP1,
VCPIP1, ASCC3, DGKD, CITED2, BAP1, DMBT1, MIB1, PPP6C, MBTD1, LTB4R, USE1, NDUFS3, WARS2, TMEM240, SLC4A7, YWHAG, PEX11B, PPP2R5C, ADSS2, INS, BIRC6, DUXA, GNAQ, HAPSTR1, HARS2,
AP3S1, TUBG2, DLD, KMT2D, CASC3, IHO1, PRDX2, NPEPPS, KLF5, COP1, CRK, UBE4B, ITGB5, IRS2, NUP35, HECTD1, PIK3CA, TEX44, UBE2Q1, CCNG1, CTDNEP1, C8orf88, FZD5, HNF1B, NFKBIA,
LCE3A, STXBP3, ANAPC13, CCDC62, UNC50, CA5A, TMEM230, COA5, OR4B1, PHF12, PKN2, LEMD3, XYLT2, DEF8, RBM12, MICOS10, CACYBP, NOA1, CHTOP, POGZ, NXT1, EEF1AKMT3, TOX4, RAB7A, NAA30,
GCSH, EXOC2, UBR5, RBIS, FANCF, OR2T2, ZFP36L2, SLC2A1, PNKP, TMEM97, C1QTNF9B, IGF1R, OR4C46, GMNN, IER3IP1, ATXN10, PPIH, CCDC43, ORC3, PSPC1, LGR4, H2BC18, VPS26A, USP1, CACNB3,
RNF40, CS, ZFC3H1, MDM4, HEMK2, IL12RB2, UBE2A, USP17L13, HOXC10, JMJD6, EFR3A, FPGS, TMEM167A, UBE2H, VMA21, CSTF2, TUBE1, ADRM1, KRTAP4-3, SLX9, DNAJA1, LAMTOR4, OR6C6, SINHCAF, PPM1G,
TMEM184A, MED15, ULK1, TNPO1, XKR8, PTAR1, RUNDC3A, YEATS2, CDK6, FGFR1OP2, NFYA, TAS2R46, BCL9, WLS, SYNCRIP, ANKRD52, RNF146, EIF5AL1, SHC1, SLC25A41, ADAMTSL5, NACA2, DVL1, LRRC37A2, STEEP1,
MKRN1, FANCM, EPOP, WSB2, MEMO1, RHOF, ZBTB12, OST4, PRR7, WRN, PIK3R4, ICE2, PPP1R3E, MUC17, THRAP3, GPR137C, PABIR1, CEACAM6, STX4, MMACHC, TADA2A, PTBP1, CNOT7, KRTAP9-6, TMX2,
TRIP12, VPS54, GART, FDX1, RAB11A, RPIA, TLCD1, RSPH9, KRTAP10-9, GOT2, HSPA13, SLC39A10, CRTC3, PIGS, NUTM2A, PPIAL4G, THOC6, ZBTB39, NFRKB, UBA5, LST1, PIGM, CYP2A13, UMPS, UAP1,
KMT2B, BCL9L, ARHGEF5, ABHD13, CD276, ADAT3, RGP1, CYC1, TGIF1, TRIT1, DPM2, XAGE3, MED19, LSM14A, MDM2, PARN, SCYL1, DAP, CNOT9, KCNK13, BTG1, CUL2, DDA1, CCND3, FOXA1,
HIKESHI, CIP2A, SLC25A38, YAP1, DET1, SMIM12, TEKT2, FGFRL1, UBE2O, ZNF730, EFNA3, ZNF468, KPNA2, RASA4, PPP2R2A, POLR2M, SMS, PCYT2, HAPLN2, PRRC2A, CENPX, EXOC8, SPAG5, METTL23, POT1,
GOLT1B, CDK13, CAD, CSH2, HIGD2A, PIN4, ARID2, KIF2C, GOLGA8R, NFE2L2, GOLGA6B, QRICH1, DAXX, CRTC2, SLMAP, MT1G, H2AC25, PFAS, SETD5, SETDB1, ATIC, STT3A, GLMN, CEP85, UXS1,
SPIC, DPY30, LMTK2, ZZZ3, UBIAD1, CD151, PTP4A1, SSX5, IGF2BP2, STK40, PTTG1, ANP32A, ABHD17A, FAM162A, FAAP20, RDH5, CIT, CNOT2, OR4N2, RAB10, NSMCE4A, TKT, KIDINS220, MANF, RABL2A
